Organism: Mus musculus
Source: Enrichr library MGI Mammalian Phenotype 2017
Set type: genes associated with a phenotype

Genes (17):
Ifngr1, Cd44, Smpdl3b, Ackr4, Ccr1, Slc6a14, Ackr1, Cxcl5, Zfpm1, Mpl, Pglyrp2, Ptpn6, Asah1, Pip4k2c, Lyn, Nlrp3, Gpr21

Set: MP:0010209 abnormal circulating chemokine level
